Organism: Caenorhabditis elegans
Source: TFLink, small- and large-scale evidence

Targets (11):
- atad-3 (ATPase family AAA domain-containing protein 3)
- eel-1 (HECT-type E3 ubiquitin transferase)
- gcy-33 (Soluble guanylate cyclase gcy-33;guanylate cyclase)
- mrps-28 (Mitochondrial Ribosomal Protein, Small)
- nrde-2 (Nuclear exosome regulator NRDE2)
- plrg-1 (Pleiotropic regulator 1)
- spcs-3 (Signal peptidase complex subunit 3)
- sre-1 (Serpentine receptor class epsilon-1)
- sre-23 (Serpentine Receptor, class E (Epsilon))
- tasp-1 (TASPase homolog)
- wrt-3 (Warthog protein 3)

Transcription factor: ceh-19 (Homeobox protein ceh-19)
